GSX1 (Homo sapiens): relations recorded in MSigDB transcription factor motif sets

GSX1 has its expression controlled by AHR; AR; ATP12A; EGR1; EGR2; EGR3; FOXC1; FOXJ1; FOXO3; FOXO4; HOXA5; IRF1; LEF1; MAX; MECOM; MYC; NF1; NR1H4; ONECUT1; PAX2; PAX4; PDX1; POU2F1; POU3F2; RXRB.
GSX1 has its expression controlled by TCF3; TEF; TFAP4; TFCP2; ZHX2; ZNF384.